Organism: Homo sapiens
Source: ChEA3 tissue library, upper GI
Content: genes co-expressed with the factor in samples of this tissue

Co-expressed genes (300):
AOAH, RGS1, CLCN5, PKD1L2, RBBP6, MNDA, AF228730.13, FTLP3, RPL12P31, TCP1P1, EBI3, MS4A6E, RP11-147K6.1, RP3-341D10.1, KCNK13, IL3RA, DCANP1, RPL30P7, MTCO1P28, TRPC5, RPS7P12, C3AR1, SRMS, RPL21P67, TPT1P10,
CTD-2396E7.7, GPBAR1, IL10RA, SAT1, CTB-60B18.23, HLA-DRB4, TIPE2, CD74, RPL12P42, TAGAP, AC009091.1, C19orf84, SRGN, NUTM1, CSF2RA, RP11-24H1.1, YKT6, SOX5P1, RPL12P41, HLA-DRA, RUBCNL, PCDHB9, HLA-DPA1, RP11-43D4.2, TMEM217,
MS4A7, RP11-366M4.11, IKZF1, ATP5F1AP2, TTLL13, FRG1FP, AC068657.2, C1QB, CCL16, RP5-837I24.5, ADCK1, RP5-875O13.7, MAFB, RPS12P23, AIF1, FTLP2, SYCE1, C1QC, RPL18AP8, CEACAM3, RP11-501M7.1, HPR, SPN, RP1-47A17.1, RP11-198M15.1,
ZNF209P, RP11-557J10.3, CTB-187L3.1, CTC-429P9.4, GTF2IP3, AC027612.4, SLA, MAST3, IGHV3OR16-13, LONRF2P2, RP11-341D18.5, ABC13-47488600E17.1, GOLGA8VP, NUDT19P5, RP11-259G18.1, C1QA, CTA-85E5.6, GIMAP6, SYPL2, TMPRSS6, RPL5P9, MIDN, HMGB3P22, PBX2P1, RP11-79P5.10,
R3HDML, TNFRSF10D, MSTN, ATP8B4, AC005795.1, SAMSN1, PRPF3, CTD-2370N5.3, RP13-383K5.4, RP11-114H23.3, H2AC7, LGMN, RP11-366I13.3, CTB-47B8.5, CIBAR1P1, HNRNPMP1, GCNT3, PTPRC, WFDC11, IGSF1, MAP3K8, RP3-468K18.7, HLA-DMA, RP11-33B1.1, DPH3P1,
VSIG8, LAGE3P1, COG8, CH17-60O17.7, ZNF587B, RPS3AP49, KLHL36, RP11-15J10.1, PPIAL4E, SIGLEC7, ST18, LAIR1, IL6STP1, KIF21B, INSIG1, INSL3, RP11-543E8.2, SPNS3, SGK1, RP11-574M7.1, CD300A, EFCAB5, CARD6, RP11-346D6.4, WBP1L,
TPSAB1, RPL6P27, LILRB5, HAVCR1, DOK2, LACC1, NPL, MRI1, SYNJ1, CYBB, CXCR4, AC079922.2, CD33, GADD45A, SLC25A32, AGMAT, NKRF, RFLNA, RP11-10G12.2, LRRC25, ADAP2, RGS2, HLA-DRB3, MAST1, NPFFR1,
SLC25A1P5, CCDC150, ITGA11, AC243756.1, ADAM8, AC012066.1, NR4A2, TLR4, CCR1, RP11-569A2.2, MINAR2, CCNG1, F5, NAIP, IRF8, DPEP2, IGHD, PFKFB3, BICDL1, SSTR1, BMS1P16, CEBPB, TYROBP, MS4A4A, IL12RB1,
CEBPA, TAGLN2P1, CTC-512J14.5, CHRNG, AC133965.1, ZNF876P, CATSPERG, SGK3, SLC25A31, MPEG1, NAGPA, MRPS30, RP11-109L13.1, KRT8P30, SPI1, AC104076.2, CD200R1, RPL7AP10, GEMIN2, RNASE10, RP11-494K3.2, OR8B5P, DPY19L2P4, GDF9, TATDN2P2,
RP11-51L5.7, ASB1, SPDYE8, ZNF562, TNFRSF4, CST3, PEBP4, RP11-730A19.5, THOP1, ARRB1, RTBDN, IGKV1-9, PLD4, GPR183, MCTP1, RPS6P16, TPSB2, DNASE1L2, GIMAP5, CARD16, FCER1G, RPL10AP2, MON1A, ZNF603P, RP11-497H16.8,
MIA2, GUSB, OR51E2, B3GALT5, RP11-347C12.3, SERINC5, MARK2, CCR2, OR7E101P, MOGAT1, MGAT4EP, ZNF432, IFNLR1, GFI1, SLC9C2, AL135787.1, POU3F4, ELL3, LCP2, MERTK, SDR42E2, HLA-DRB1, DENND3, GPER1, UBR7,
RP11-613M5.2, HSPA6, ITGAM, RPLP1P13, CTD-2036J7.1, RIN3, TMIGD2, BCLAF3, RDH12, CHI3L2, RP11-453N18.1, RNASE6, RPSAP15, CEBPD, GATA2, ZFP82, FYB1, ALAS1, KIAA1958, GNB5, SFI1, MGAT5, RP11-488C13.1, MAF, OTUD6A

Transcription factor: ZBTB43 (zinc finger and BTB domain containing 43)
